# hypomyelinating

Organism: Homo sapiens
Source: Harmonizome dataset GeneRIF Biological Term Annotations
Set type: biological term
Association: gene-biological term associations from literature-supported statements describing functions of genes
Measurement: association by literature curation

Genes (7):
GJC2 MPZ OLIG1 OLIG2 POLR3A POLR3B TUBB4A
